Organism: Homo sapiens
Source: Harmonizome dataset COMPARTMENTS Curated Protein Localization Evidence Scores
Set type: cellular component
Association: protein-cellular component associations by integrating evidence from manual literature curation
Measurement: association by literature curation

Genes (294):
IVD DHRS2 HSPE1 ACADM ACADL ACADS DBT WARS2 CBR4 GRSF1 ECHS1 TP53 PITRM1 GRPEL1 MRPL28 MRPL20 MRPL27 DNAJA3 ATG4D RAD51 ATAD3A DHX30 THEM5 ALDH2 MMUT
CLPX ATP5F1B ME2 ME3 MRPS21 MRPS22 MRPS24 MRPS26 MRPS28 CLPP ACSM1 MTERF4 ERAL1 TFAM PIN4 SHMT2 TST PARG MTG1 MTG2 BCKDK MRPL48 FLAD1 MRPL36 ATP5PB
OAT ECI1 UQCC2 MRPL9 MRPL3 FPGS NDUFA10 MRPL37 MRPL34 MRPL32 ADPRS MIPEP MRPS33 KGD4 HADH COASY CS BCKDHA BCKDHB REXO2 TRAP1 MRPL58 ZNF713 DLAT NAGS
SIRT4 SIRT5 NDUFA9 PRODH ETFB ETFA DLD NUDT1 FDXR MRPL35 ALDH4A1 MRPL41 DMGDH GCDH HMGCL GLUD1 MDH2 MRPL51 OXCT1 PDK4 ACADSB MRPS16 MRPS15 MRPS14 ETHE1
TEFM ACSS1 PRIMPOL MARS2 PDK2 PDK3 PDHA2 PDHA1 HSD17B8 PC C1QBP SUPV3L1 PDHB HAGH MRPL11 MCCC1 MRPL12 MRPL13 MRPL18 PDHX AGXT ALKBH7 SOD2 SOD1 CCAR2
MRPS18A DHFR2 DNA2 MRPL43 OTC HSPD1 TFB2M ALDH1B1 ALAS1 MRPL39 BDH1 OGDH TYMS MRPL42 MRPS9 BLOC1S1 MRPS17 TWNK NSUN4 MRPS18B MRPS18C MRPL49 ABAT BTD MMAA
GLS FECH MMAB CA5B ADHFE1 HIBCH TUFM LYRM4 TOP1MT MLYCD GLS2 ERBB4 PYCR1 PPA2 QARS SUCLA2 IDH2 IDH3A AASS ALDH7A1 DGUOK HSPA9 DLST SLC25A5 IARS2
VDAC2 VDAC1 DECR1 PDK1 SUOX GOT2 TMLHE TIMM44 POLG2 ETFDH DARS2 SUCLG2 SUCLG1 FH MRPS35 CYP11A1 SSBP1 CASQ1 RARS2 NDUFAB1 YARS2 GSR PCK2 PCCB FBXO17
NR3C1 PDSS1 PDSS2 FDX2 TXNRD2 ATP5F1C PCCA GPX1 CPS1 MCEE MRPL40 ARG2 POLG PRDX5 PRDX3 MRPS12 ACAD8 FARS2 AGXT2 IDH3B IDH3G AUH GPT2 MRPS11 MRPL23
POLRMT MRPL10 ACSM2B HSD17B10 ALAS2 NFS1 ATP5F1E ATP5F1D ATP5F1A KARS1 PDE2A ALDH6A1 PDP2 ACO2 HARS2 LONP1 TK2 HMGCS2 ACADVL GARS1 BCAT2 PTCD1 MRPL55 MTERF2 MTERF1
PDPR LARS2 ALDH5A1 MRPL52 LRRC59 HADHA TXN2 LRPPRC HADHB PDP1 D2HGDH FDX1 ACAT1 DDX28 CA5A MCCC2 NT5M TFB1M COQ3 LRRK2 ISCU AADAT CYP27A1 GLYAT HIBADH
NUDT9 AK3 FXN MPG TRMT10C DAP3 MRPL47 DTYMK TDRD7 MCL1 TRMT5 MRPL57 GSTK1 PRDX1 ACSM3 PPIF MRPS31 GUF1 HSPA1L

Gene set: mitochondrial matrix
The gel-like material, with considerable fine structure, that lies in the matrix space, or lumen, of a mitochondrion. It contains the enzymes of the tricarboxylic acid cycle and, in some organisms, the enzymes concerned with fatty acid oxidation. (Gene Ontology, GO_0005759)
